Organism: Homo sapiens
Source: Harmonizome dataset GWASdb SNP-Phenotype Associations
Set type: phenotype
Association: gene-phenotype associations by manual GWAS curation
Measurement: genetic association by data aggregation from genome-wide association and other genetic association studies

Genes (489):
MAPT, CDKN2B, LOXL1, CDKN2B-AS1, DHX15, RERE, PTGER3, TMCO1, GAS7, MOBP, DCLK1, CHEK2, MIPEP, ASPA, BCAS3, ATOH7, PLEKHA7, IRF4, RBFOX1, FAT3, ARID3A, VIPR2, SRBD1, RSPO1, EIF2AK3,
PKHD1, NEDD9, PTPRD, ZNF536, PDE7B, SLC30A8, PDE4D, LRRC4C, CSF1R, BMPR1A, VAX2, DENND1A, SNTB1, CLSTN2, FOXP1, STX6, PTPRN2, TNKS, CMSS1, BICC1, LOC100147773, CDKN2A, SATB1, AFAP1, MAML2,
ZEB2, LOC100506532, STAU2, COL11A1, CRMP1, SDK1, LOC100129620, CAV2, GPC5, COL5A1, COL8A2, PRKCE, CDH13, ADPRS, LOC646021, PDGFRA, PXDNL, NPAS3, LAMA2, CD8B, FLI1, ADAMTSL1, CSMD1, BABAM2, ADAMTS16,
PML, ETV6, SLCO1A2, FILIP1L, GPC6, FNDC3B, SDR9C7, CDC50CP, DCLK3, TACC2, MIR100HG, SRPK2, TXNRD2, NTRK2, ATP8B5P, AKAP6, SPTBN1, NKAIN2, IDO2, BMP6, TIMELESS, FAM53B, TRAPPC3, CADPS, LOC729305,
MDGA2, ABRAXAS2, PPP1R3B, DNAH5, PRKCH, DOCK9, LINC00290, ZNF827, ITPKB, SMPDL3B, LARGE2, RPTOR, MIP, LOC643339, SIX6, ERI1, PPARGC1A, FHIT, CDH4, ADGRA2, DNAH9, TECRL, CDH2, NSMCE2, MAPK8IP1,
CNTN5, LMO7, LOC100506085, GATA4, PARP8, RGS6, PLB1, CPB1, PTN, SUCLG2, KCNE3, PEX16, CASP7, PRRC2C, UBR7, RASGRF2, CHD4, DYNC2I2, FLJ45872, IGSF9, CHSY1, CAPN9, NXPH1, BMP2, PHF21A,
RASGRF1, ABCA1, CTNND2, TMPRSS9, THSD7B, PTPA, ANKRD44, PIAS2, MLLT3, USP53, SLC6A5, CELSR1, FOCAD, LRP1B, GRIN2B, ZDHHC14, KANK1, SGCA, SLC44A2, ZMAT4, VAV2, SLC2A13, CDKL1, SLC24A3, RCAN2,
CEP85L, WDR82, SHROOM3, ARHGAP24, LY6K, FAM169BP, TAF15, SSX2IP, PRICKLE2, DSTYK, ATP6V0D2, GLIS1, LOC100288181, CDKAL1, STX8, SERPINE2, LRCH1, CACNB4, RPSAP52, DENND2B, MEGF11, MSRA, RAB3C, NIN, PPFIBP2,
RFX8, ALPK1, KRT26, AGAP1, ENPP1, PARVB, PARD3B, IFIH1, AATF, MTAP, ZNF717, CTIF, SNTG1, ZDHHC2, PXYLP1, PEMT, GPR180, WDR25, SORCS3, UBASH3A, DENND1C, C19orf81, XYLT1, MPZL1, PAX6,
SOD2, COL4A3, G6PC2, DSP, C19orf47, NWD2, TMTC2, DENND10, LHX6, ADGRV1, FXN, MOCS1, NEGR1, LOC100652770, GUCY1A2, RNF125, RSU1, ZMYND11, LOC729911, BBS9, HS6ST3, PRR5, PDE11A, DUSP22, VPS13D,
LOC440704, DNHD1, B4GALNT1, CAMK1D, PCMTD1, MADD, DDB2, LY86-AS1, AKAP12, PTPRZ1, TMTC1, SFXN1, AKT2, CNBD1, DLGAP1, CACNA1E, SLIT3, EGF, STK32B, TRIM67, ARG2, TCTN2, DAB1, TENM4, RBMS3,
ROS1, OR10J1, LRRK2, HPSE, AKR1C3, FRMD3, TNS3, UNC13C, EFNB2, APOH, COL18A1, FGF12, TMEM132D, ECE1, DMGDH, HDAC11, SMAD9, MIPEPP3, MARCHF1, CTNNA3, SH2D4B, ZSWIM3, MGAT5, MUSK, PDZRN4,
CAPN14, BBS2, SLC39A11, OTX2-AS1, DKFZp451B082, APBB2, SNX9, WDR62, ASB17, FARP1, COL22A1, ADAM18, PLPPR1, EBF4, LRMDA, EPAS1, IL31RA, GPM6A, ST8SIA4, DNTTIP1, NFASC, GFAP, CD96, MTUS2, LAMC3,
MTMR7, PIEZO2, KIF16B, DPP10, LAMA1, GALC, PLEKHA2, ZBTB20, ZNF578, C1QTNF9B, TANC1, THRB, C12orf42, METTL24, FLJ45831, CTNNA2, BOLA3, CCDC184, LYPD6B, IGSF21, NME8, ADAMTS9, AJAP1, PARVA, THSD4,
TNIK, PELI2, DHX34, PCDH15, PLXNA4, KSR2, ABHD17C, SOX5, WIPI2, STRN, LYPD6, SEC63, ERICH6B, SV2B, CPLANE1, VPS35L, CHD2, MCPH1, BDNF-AS, CPNE5, UNC5C, HEATR4, PCDH7, MSH4, ITGBL1,
SFXN4, THAP8, TNNI3K, RBM19, PATJ, FREM1, DZIP3, EML1, DDX4, KCNK9, SLC1A6, PRKG1, CABP7, SRGAP3, EXOC2, CNTN3, MTUS1, FOXO1, PROM1, ANKS1B, CASS4, AP1S3, CNTN4, ANKRD30B, ABTB2,
NCKAP5L, ARHGAP18, ARHGDIB, STARD13, KCNAB1, SIPA1L2, CNIH3, ATXN1, MACROD2, DDAH1, MAPRE2, ENOX1, RARS1, ME3, MYO18B, ARSB, PCDHGA1, FBXO36, MYH13, SMIM23, TAF7, GBA3, DPYD, NETO1, UBE2L3,
ABI3BP, CASP6, SGCE, PRDM10, RELN, HECW2, COX7B2, ACSL5, EDIL3, MYO3B, RGL1, FANCI, TARBP1, SMARCA5, MTCL1, ICAM3, CPEB3, FRAS1, VAV3, PLD5, SLC22A13, GPATCH2L, ERBB4, IRX2, SLC17A8,
ST14, GRM7, ITGA11, CRYBG1, ZNF727, MAP3K13, MOB1A, CHURC1-FNTB, NR1H3, HS3ST4, NCALD, FAM169A, ASIC2, BPIFC, FBXO41, UNC80, DLEU2, CHURC1, TCF4, EXD2, GRM4, SLC26A9, ITIH5, LDLRAD3, CNTN6,
AGBL4, FCER1A, ABLIM2, PDGFD, TMEM244, TSPAN5, PGCKA1, ROCK1P1, MN1, CASD1, USH2A, CCSER1, CACNA2D1, ZNF462

Gene set: abnormal eye physiology
A functional anomaly of the eye. (Human Phenotype Ontology, HP_0012373)
Link: http://jjwanglab.org/gwasdb/gwasdb2/gwasdb2/go_trait/HP:0012373
